Organism: Mus musculus
Source: miEAA, miRWalk GO mature

microRNAs (4):
mmu-miR-15a-5p, mmu-miR-425-5p, mmu-miR-26a-5p, mmu-miR-34b-5p

microRNA set: GO0070574 cadmium ion transmembrane transport
